Leukotriene B4 receptor 1 (LTB4R)
Therapeutic Target Database, clinical trial target

Gene: LTB4R
Synonyms: P2Y7; P2Y purinoceptor 7; P2RY7; Leukotriene B(4) receptor BLT1; LTB4-R1; LTB4-R 1; LTB4-R; GPR16; G-protein coupled receptor 16; Chemoattractant receptor-like 1; CMKRL1; BLTR; BLT1; BLT
Class: GPCR rhodopsin
Function: The activity of this receptor is mediated by G proteins which activate a phosphatidylinositol-calcium second messenger system. May be the cardiac P2Y receptor involved in the regulation of cardiac muscle contraction through modulation of L-type calcium currents. Is a receptor for leukotriene B4, a potent chemoattractant involved in inflammation and immune response. Receptor for extracellular ATP > UTP and ADP.

Drugs by highest clinical status
Phase 2: Amelubant (antagonist); LTB4 (agonist)
Phase 1: Biomed 101 (binder)
Discontinued in Phase 2: LY293111 (antagonist); SB-201993 (inhibitor); CI-949 (modulator); CP-195543 (antagonist); LTB 019 (antagonist); LY-223982 (modulator)
Discontinued in Phase 1: CP-105696 (inhibitor); TAK-683 (antagonist)
Terminated: SB-201146 (inhibitor); RP-66153 (modulator); SC-51146 (inhibitor); RG-14893 (modulator); DW-1350 (modulator); SB-209247 (antagonist); RP-69698 (modulator); SC-53228 (inhibitor); LY-210073 (modulator); Ro-25-4094 (modulator); LY-292728 (inhibitor); RP-66364 (modulator); LY-255283 (inhibitor)
Investigative: Leucettamidine (inhibitor); SC-52073 (inhibitor); SC-50073 (inhibitor); SC-53229 (inhibitor); SC-52569 (inhibitor); LEUCETTAMINE A (inhibitor); (LTB4-(Csa)4)2-Glu-H Conjugate (inhibitor); DTPA Conjugate (inhibitor); SC-50676 (inhibitor); HYNIC Analogue (inhibitor); SC-50135 (inhibitor); LY-282210 (inhibitor); (3S,4R)-3-Benzyl-7-isopropyl-chroman-4-ol (inhibitor)
